# palsy

Organism: Homo sapiens
Source: Harmonizome dataset GeneRIF Biological Term Annotations
Set type: biological term
Association: gene-biological term associations from literature-supported statements describing functions of genes
Measurement: association by literature curation

Genes (55):
ADD3, AP4E1, AP4M1, APOE, ATL1, ATXN2, CDK5, CHRM1, CHRM2, CHRM4, CRHR1, CSF3, CXCL8, DCTN1, DEFA1, DEFA3, DOK7, EIF2AK3, F5, GAD1, GPX4, GRIN3A, GSR, HOXB1, IGF1,
IGFBP3, IL18, IL1B, IL6, KIF21A, LITAF, LRRK2, MAPT, MBL2, MINK1, MTHFR, MYH1, NAT2, NKX2-1, NOS2, PHOX2A, PHOX2B, PIN1, PITX3, PLP1, PMP22, PROC, ROBO3, SMURF2, SNCA,
SOD1, TARDBP, TNF, VEGFA, VIP
